# TSC22D3 (TSC22 domain family member 3)

Organism: Homo sapiens
Source: RegNetwork

Targets (14):
PLEKHF2, RELA, HPCAL4, RAF1, CDKN1A, CCND1, NFKB2, JUN, TSC22D3, FOXO1, FOXO4, FOXO3, NFKB1, FOS
